Organism: Mus musculus
Source: MSigDB 2026.2.Mm, GO biological process

Members (242):
Ift81, Lamp1, Caly, Kif27, Borcs6, Kif5b, Copg1, Pcm1, Wdpcp, Nefh, Wasl, Madd, Trak2, Ift22, Kif5c, Arrb1, Spag17, Ift70b, Ift43, Bbs12, Tmem230, Myo19, Ccdc88a, Bloc1s2, Hsbp1,
Atg5, Trim58, Kif20b, Mak, Sun1, Nde1, Kxd1, Ubb, Kif15, Kif17, Spg11, Ift172, Rhot2, Armcx2, Lca5, Dync2i2, Bicd1, Actr1b, Ccdc186, Dynll1, Dynlt2b, Ndel1, Ift46, Kif13b, Hif1a,
Tmem108, F8a, Snapin, Spast, Armcx3, Actr10, Rasgrp1, Ift122, Sfpq, Rab17, Dst, Borcs8, Ap3b1, Rabgef1, Ift70a2, Mgarp, Bicd2, Map2k1, Kif1a, Nefl, Nefm, Kif13a, Actn4, Kif3c, Tub,
Kif21b, Ccdc88c, Atg16l1, Sybu, Ssna1, Ift70a1, Armc10, Hdac6, Kifc1, Bloc1s6, Pura, Kif21a, Camsap3, Rhot1, Ift74, Prickle1, Hap1, Hnrnpu, Kifbp, Bsn, Cluap1, Kif18b, Kif23, Hspb1, Kif2c,
Fez1, Sun2, Rufy4, Rab27b, Cttn, Daw1, Mapt, Septin9, Ift25, Tmem201, Tuba1a, Armcx1, Spg7, Mecp2, Pex14, Hook1, Kif3a, Kif19a, Myrip, Kif9, Bicdl2, Cln3, Rab21, Agtpbp1, Uchl1,
Pafah1b1, Bloc1s1, Arl3, Map1b, Wasf1, Klc2, Kifap3, Kif19b, Map6d1, Myo10, Arhgap21, Ift140, Myo5a, Dync1i1, Agbl4, Htt, Bbs1, Dync1h1, Klc4, Trak1, Kifc2, Bloc1s3, Bloc1s5, Ift27, Dync2i1,
Map1a, Flot2, Syne2, Hook2, Arl8b, Ift56, Klc3, Cep131, Cilk1, Ap3b2, Borcs7, Mapk8ip3, Intu, Tanc2, Ap3m1, Stau1, Kif20a, Hps1, Ift80, Hspa8, Arl8a, Kif22, Traf3ip1, Kif2b, Stk11,
Actr1a, Armcx6, Bloc1s4, Ssx2ip, Kif16b, Fyco1, Ift88, Hook3, Cdc42, Fuz, Nme7, Bicdl1, Lca5l, Ap3s1, Myo1c, Ppfia2, Kif12, Ift57, Ank3, Sod1, Ap3s2, Cnih2, Kif14, Map2, Rab1a,
Tulp3, Kifc5b, Kif28, Kif2a, Dtnbp1, Kif1c, Ap3m2, Klc1, Fnbp1l, Borcs5, Rufy3, Kif18a, Prkcz, Terf2, Dync2h1, Dync2li1, Kif6, Dync1i2, Mreg, Grk2, Syt4, Kif5a, Kif3b, Ccdc88b, App,
Wdr19, Ap3d1, Ttc21a, Clip3, Dctn2, Dlg2, Rpgr, Ttc21b, Kif7, Ift20, Trim46, Wdr35, Kif1b, Ift52, Neto1, Map6, Stau2

Set: GOBP_CYTOSKELETON_DEPENDENT_INTRACELLULAR_TRANSPORT
cytoskeleton-dependent intracellular transport
Exact source: GO:0030705
